combined oxidative phosphorylation deficiency 18
Homo sapiens, Rat Genome Database disease ontology annotations

A combined oxidative phosphorylation deficiency characterized by intrauterine growth retardation, hypotonia, visual impairment, speech delay, and lactic acidosis that has material basis in homozygous or compound heterozygous mutation in the SFXN4 gene on chromosome 10q26.11.

Identifier: DOID:0111484
Synonyms: COXPD18; growth and developmental delay-hypotonia-vision impairment-lactic acidosis syndrome; SFXN4-RELATED CONDITION
Parent terms: is a autosomal recessive disease; is a combined oxidative phosphorylation deficiency
Evidence codes: IAGP association of genotype and phenotype

Genes annotated directly (1):
- SFXN4 (sideroflexin 4): IAGP from ClinVar; IAGP from OMIM; IAGP from ClinVar PMID:16199547; 2 more
